Gene list: NCI-H596
Species: Homo sapiens
Database: Harmonizome dataset COSMIC Cell Line Gene CNV Profiles
Description: Human lung adenosquamous carcinoma cell line; derived in 1983 from a tumor mass in the chest wall of a patient with adenosquamous carcinoma of the lung. (BRENDA Tissue and Enzyme Source Ontology, BTO_0002209)
Set type: cell line
Association: gene-cell line associations by copy number variation of gene across cell lines
Measurement: copy number variation by microarray

Low copy number (1):
- BTNL3 (butyrophilin like 3)
